structural constituent of muscle
Canis lupus familiaris, Gene Ontology annotations

The action of a molecule that contributes to the structural integrity of a muscle fiber.

Identifier: GO:0008307
Parent terms: is a structural molecule activity
Aspect: molecular function
Evidence codes: IBA biological aspect of ancestor; IEA electronic annotation; ISS sequence or structural similarity

Genes annotated directly (4):
- SYNM (synemin): enables, IEA; IBA
- MYBPC3 (myosin binding protein C3): enables, IBA; IEA
- CSRP3 (cysteine and glycine rich protein 3): enables, IBA; IEA
- KRT18 (keratin 18): enables, ISS

Genes annotated directly: enables, IEA (14):
MYL11 MYL6B CSRP1 A0A8I3NTR6 MYH11 MYH16 NEXN JPH1 CSRP2 TCAP PLEC MYL2 TTN DAG1

Genes annotated directly: enables, IBA (5):
IGSF22, MYBPC2, MYBPH, MYOM1, MYOM3
